Organism: Homo sapiens
Source: DSigDB
Evidence: PubChem bioassay activity

Targets (12):
- BLM (BLM RecQ like helicase): Potency 3.5481 uM
- DRD1 (dopamine receptor D1): Potency 0.2909 uM; Potency 1.9953 uM; Potency 2.2387 uM
- EHMT2 (euchromatic histone lysine methyltransferase 2): Potency 3.9811 uM; Potency 9.4662 uM; Potency 10.0 uM
- FEN1 (flap structure-specific endonuclease 1): Potency 2.1192 uM; Potency 33.8078 uM
- GAPDH (glyceraldehyde-3-phosphate dehydrogenase)
- MAPT (microtubule associated protein tau): Potency 3.1623 uM; Potency 3.9811 uM; Potency 5.6234 uM; Potency 6.3096 uM
- MBNL1 (muscleblind like splicing regulator 1): Potency 6.5064 uM
- POLH (DNA polymerase eta): Potency 1.9012 uM
- POLI (DNA polymerase iota): Potency 1.5003 uM
- POLK (DNA polymerase kappa): Potency 0.7079 uM; Potency 8.9125 uM
- PTGER2 (prostaglandin E receptor 2)
- VDR (vitamin D receptor): Potency 19.9526 uM

Compound: norepinephrine
